# Ras signaling

Organism: Homo sapiens
Source: PTMsigDB
Category: WikiPathways pathway sites

Proteins with sites that go up (7):
- CHUK (component of inhibitor of nuclear factor kappa B kinase complex): S176 up
- IKBKB (inhibitor of nuclear factor kappa B kinase subunit beta): S181 up
- MAP2K1 (mitogen-activated protein kinase kinase 1): S222 up; S218 up
- MAP2K2 (mitogen-activated protein kinase kinase 2): S222 up; S226 up
- MAPK1 (mitogen-activated protein kinase 1): T185 up; Y187 up
- MAPK3 (mitogen-activated protein kinase 3): Y204 up; T202 up
- RASGRF1 (Ras protein specific guanine nucleotide releasing factor 1): S927 up
